# adaptive immune response

Organism: Sus scrofa
Source: Gene Ontology annotations
Aspect: biological process
Evidence codes: IBA biological aspect of ancestor; IEA electronic annotation; ISS sequence or structural similarity

An immune response mediated by cells expressing specific receptors for antigens produced through a somatic diversification process, and allowing for an enhanced secondary response to subsequent exposures to the same antigen (immunological memory).

Genes annotated directly (3):
- CTSH (cathepsin H): involved in, IBA; IEA
- SYK (spleen associated tyrosine kinase): involved in, IBA; ISS
- TXK (TXK tyrosine kinase): involved in, IBA; IEA

Genes annotated directly: involved in, IEA (12):
GPR183, CX3CR1, NFKBIZ, TNFRSF11A, SH2D1A, RIPK2, RTKN2, CTSL, JCHAIN, CTSS, CD7, IGHM

Genes annotated directly: involved in, IBA (44):
A0A5G2R5H2, A0A8W4F7R3, IFN-DELTA-2, F1S6S1, BTK, LOC100737904, LOC100156936, A0A5G2QHB7, IFNE, IFN-DELTA-6, IFN-ALPHA-15, A0A8W4FLJ2, LOC102158035, RAG1, IFN-ALPHA-10, IFNB1, A0A287AC24, IFN-ALPHA-8, ITK, A0A8D1EHN4, IFN-OMEGA-2, IL18R1, A0A287AZS3, LOC110261595, IFN-ALPHA-1,
A0A8W4FMM2, IFN-OMEGA-5, TEC, P49879, IFNG, A0A4X1W6J7, A0A287BA55, I3LMR4, A0A286ZYJ0, F1S975, F1S6S2, BMX, A0A8W4FJW4, LOC100155760, A0A8W4FKS3, A0A8W4FGQ7, IFN-OMEGA-7, A0A8W4FQM0, A0A287B8C0

Further genes annotated to more specific terms (95):
- A0A0A0MY58
- A0A286ZIM1
- A0A286ZJL9
- A0A286ZJZ7
- A0A286ZSX6
- A0A287AP28
- A0A287BA94
- A0A287BAB3
- A0A287BLF6
- A0A287BRE1
- A0A5G2QXT5
- A0A8W4F6L3
- A0A8W4F7N5
- A0A8W4F807
- A0A8W4F8U6
- A0A8W4FA34
- A0A8W4FC15
- A0A8W4FC67
- A0A8W4FDG3
- A0A8W4FEK6
- A0A8W4FEL9
- A0A8W4FGI9
- A0A8W4FGK7
- A0A8W4FHQ3
- A0A8W4FI53
- A0A8W4FJA1
- A0A8W4FMG3
- A0A8W4FMI6
- A0A8W4FQ38
- ADAM17 (ADAM metallopeptidase domain 17)
- AIRE (autoimmune regulator)
- BACH2 (BTB domain and CNC homolog 2)
- BATF (basic leucine zipper ATF-like transcription factor)
- C1QA (complement C1q A chain)
- C1QC (complement C1q C chain)
- C1S (complement C1s)
- C3 (complement C3)
- C5 (complement C5)
- CD19 (CD19 molecule)
- CD40 (CD40 molecule)
- CD46 (CD46 molecule)
- CD70 (CD70 molecule)
- CD81 (CD81 molecule)
- CD8A (CD8 subunit alpha)
- CSF2RB (colony stimulating factor 2 receptor subunit beta)
- CTSC (cathepsin C)
- EMP2 (epithelial membrane protein 2)
- ENTPD7 (ectonucleoside triphosphate diphosphohydrolase 7)
- EXOSC3 (exosome component 3)
- EXOSC6 (exosome component 6)
- F1S342
- FCER1A (Fc epsilon receptor Ia)
- FCGR1A (Fc gamma receptor Ia)
- FCGR3A (Fc gamma receptor IIIa)
- FCRLB (Fc receptor like B)
- HSPD1 (heat shock protein family D (Hsp60) member 1)
- IGLL1 (immunoglobulin lambda like polypeptide 1)
- IL10 (interleukin 10)
- IL18 (interleukin 18)
- IL2RB (interleukin 2 receptor subunit beta)
- IL6 (interleukin 6)
- IL6R (interleukin 6 receptor)
- IL9R (interleukin 9 receptor)
- IRF4 (interferon regulatory factor 4)
- JAG1 (jagged canonical Notch ligand 1)
- K7GLM8
- KLHL6 (kelch like family member 6)
- LOC100125542 (immunoglobulin heavy variable 3-23)
- LOC100736569 (membrane cofactor protein)
- LOC110260307
- LY9 (lymphocyte antigen 9)
- MEF2C (myocyte enhancer factor 2C)
- MSH2 (mutS homolog 2)
- MTOR (mechanistic target of rapamycin kinase)
- MYO1G (myosin IG)
- NOTCH1 (notch receptor 1)
- P01846
- PCYT1A (phosphate cytidylyltransferase 1A, choline)
- PHB1 (prohibitin 1)
- PRF1 (perforin 1)
- RNF121 (ring finger protein 121)
- RNF8 (ring finger protein 8)
- SANBR (SANT and BTB domain regulator of CSR)
- SEMA4A (semaphorin 4A)
- SLAMF6 (SLAM family member 6)
- SPN (sialophorin)
- STAT3 (signal transducer and activator of transcription 3)
- STX11 (syntaxin 11)
- STXBP2 (syntaxin binding protein 2)
- TBX21 (T-box transcription factor 21)
- TGFB1 (transforming growth factor beta 1)
- TMEM98 (transmembrane protein 98)
- VAMP8 (vesicle associated membrane protein 8)
- ZBTB46 (zinc finger and BTB domain containing 46)
- ZP3 (zona pellucida glycoprotein 3)

Identifier: GO:0002250
Synonyms: acquired immune response; immune memory response
Parent terms: is a immune response
Child terms with annotated genes: adaptive immune response based on somatic recombination of immune receptors built from immunoglobulin superfamily domains (98); adaptive immune memory response (1); primary adaptive immune response (1)
